Organism: Mus musculus
Source: MSigDB 2026.2.Mm, Mammalian Phenotype Ontology

Members (526):
3425401B19Rik, 4930447C04Rik, Aak1, Aasdhppt, Abca2, Abcd3, Abi3bp, Ablim2, Ache, Ackr3, Acod1, Acox1, Acta1, Actmap, Adamtsl4, Adck2, Adgrg1, Adipor2, Aff3, Afmid, Agl, Ak3, Alg11, Ank, Ank3,
Ankrd52, Anxa11, Ap2b1, Ap4e1, Aph1c, Apmap, App, Aqp1, Ar, Arhgap26, Arid1b, Art1, Arvcf, Asb7, Asnsd1, Aspa, Atp5po, Atp8b1, Atp9a, Atrn, Avpr1a, Bace1, Baiap2l2, Bbs4, Bbs5,
Bcorl1, Bicd1, Bmpr1b, Borcs7, Brip1, Btbd9, Bub1b, C1qc, C1ql4, Cacna1a, Cacna1b, Cacna1s, Cacng7, Camk2b, Camkmt, Cap2, Casq1, Cav1, Cbarp, Ccdc107, Ccdc112, Ccdc92, Cd2ap, Cd55, Cd59a,
Cd86, Cdh11, Cdh13, Cdh9, Cdkn3, Cep128, Cep350, Cfap276, Cgas, Chchd10, Chd7, Chrne, Chst14, Chsy1, Chsy3, Cisd3, Clcn1, Clec3b, Clp1, Clptm1l, Cntf, Col12a1, Col16a1, Col1a2, Col4a1,
Col6a1, Col6a2, Col6a3, Comp, Copb2, Coq3, Cox4i2, Cox6b2, Cpe, Cpn1, Crebbp, Crebzf, Creg2, Cryab, Crym, Csmd3, Ctdsp1, Ctf1, Cttnbp2nl, Cyp27b1, D630045J12Rik, Dag1, Dbn1, Dcx, Dennd4b,
Des, Dicer1, Dlg4, Dmd, Dmp1, Dnajb4, Dnajc5, Dnase1l2, Dnm2, Dpf1, Drc7, Dtl, Dtna, Dtnbp1, Duox2, Duoxa2, Dusp15, Dusp3, Dusp8, Dync1h1, Ect2, Eef1a2, Efna5, Eftud2, Eif2b5,
Elfn1, Elmod1, Elp2, Emilin2, Emx1, Epb41l1, Epb41l4a, Epha4, Epm2a, Ercc4, Ergic1, Evc2, Exoc3l2, Eya3, Fa2h, Fam114a1, Fam222a, Fars2, Fbn2, Fbxo22, Fbxo36, Fbxo41, Fezf2, Fgd4, Fgf10,
Fgf14, Fgf4, Fhl1, Flnc, Fmr1, Fndc9, Fnip1, Foxb1, Foxk2, Frmd5, Frmpd1, Frrs1l, Fuca1, Fxr1, Fyn, Fzd3, Gaa, Galnt17, Gamt, Gars1, Gas7, Gatm, Gbe1, Gdf5, Gh,
Ghitm, Ghrh, Gjb1, Gjd4, Gnao1, Gnb2, Gnrh1, Golga5, Gpc4, Gpr152, Gpr153, Gpr88, Greb1, Gria2, Gria4, Gsg1l, Gt(ROSA)26Sor, Gtf2ird1, Hal, Hars2, Hdgfl3, Hectd3, Hmgn3, Hnrnph2, Hottip,
Hoxc13, Hprt1, Hspb8, Htr2c, Htr3b, Htra2, Htt, Idua, Ighmbp2, Il17ra, Ints15, Ipo8, Iqch, Iqsec2, Ireb2, Irf2bpl, Kbtbd7, Kcna2, Kcnc3, Kcnk16, Kctd1, Kdm1a, Klb, Klhl31, Krt1,
Krt2, Krt25, Ky, L1cam, Large1, Lats1, Lbr, Lep, Limch1, Limd1, Limk1, Litchi, Lmna, Lmod3, Lpar4, Lrig3, Lrrc3, Lrrc4b, Lsm1, Ltbp3, Ltn1, Luc7l3, Magel2, Map4, Mapk8ip2,
Marchf6, Matr3, Mbd5, Mbnl3, Mcu, Mecp2, Mettl18, Mgat2, Mib2, Micu1, Minar2, Mir34a, Mpdz, Mprip, Mpz, Mrps15, Mrps5, Msantd1, Mthfsl, Mtm1, Muc3a, Musk, Mybpc1, Mybpc2, Mybphl,
Mydgf, Myh1, Myh4, Myo6, Myom2, Myoz1, Mypn, Myt1l, Nacc1, Nadsyn1, Napb, Nav1, Ncf2, Ncs1, Ndrg1, Neb, Nectin4, Negr1, Neil2, Nek1, Nemf, Nkx1-1, Noxa1, Npc1, Nr2f1,
Nrcam, Nrdc, Nrxn1, Nsun2, Nt5dc2, Ntaq1, Nucks1, Oaz2, Ofcc1, Olfml2b, Orai1, Otub1, Otud7a, P3h1, Pacs2, Padi1, Palmd, Park7, Parp1, Patl1, Pbx4, Pcdh9, Pcdha9, Pcnx2, Pcyox1l,
Pde4c, Pdp1, Pdxp, Pgam2, Phkb, Phldb1, Pik3c3, Pitx3, Pla2g10, Pla2g6, Plaa, Plau, Plod1, Pmp22, Pofut4, Pomk, Ppargc1a, Ppfibp2, Ppig, Ppip5k2, Ppp2r3a, Ppp2r5c, Prdm10, Prg4, Prkch,
Prom2, Prxl2c, Psd4, Psip1, Pstpip2, Ptms, Ptpra, Ptprd, Ptprr, Pus1, Pycr2, Pygm, Rab11fip5, Rab6b, Rabgap1, Ramp1, Raver2, Rbfox3, Rbm6, Rbp1, Rhobtb2, Rhobtb3, Rnd3, Rnf10, Rnf170,
Rogdi, Ropn1l, Rora, Rps2, Rwdd3, Ryr1, Sacs, Sars1, Scaper, Scgb1c1, Scn8a, Scube3, Scyl1, Sdf2l1, Selenop, Serac1, Setd5, Sfxn1, Sgca, Sgcd, Sgcg, Sh3d19, Sh3gl2, Sh3tc1, Sh3tc2,
Shank3, Sipa1l1, Slc17a2, Slc18a3, Slc25a42, Slc25a46, Slc26a4, Slc27a6, Slc30a4, Slc33a1, Slc6a8, Slurp1, Smarcd3, Smn1, Sod1, Sox21, Spata7, Spop, Spred1, Sprr1a, Spry4, Src, Srpk3, Ssbp2, Ssh1,
Ssx2ip, St6galnac3, Stard9, Stim1, Stim2, Stk35, Stmn2, Stxbp5l, Surf1, Syap1, Synj1, Syt7, Tacr3, Tafa1, Taok1, Tardbp, Tbc1d7, Tcf4, Tedc2, Tenm4, Tex2, Tex29, Thra, Timm23, Timp2,
Tm2d3, Tmem131, Tmem174, Tmem175, Tmem184b, Tmem205, Tmem240, Tmem45a, Tmem50b, Tmie, Tnc, Tnf, Tnfaip1, Tnfrsf11b, Tnfrsf1b, Tnks, Tnrc6b, Tor1a, Trappc9, Trdmt1, Trdn, Trex1, Trim32, Trim67, Trit1,
Trmt1l, Tsnax, Ttc7, Tubb2a, Tubb4a, Ubash3a, Ube2a, Ube3b, Uchl1, Ush1c, Vcp, Vps54, Wdfy1, Wdr24, Wdr37, Wdr41, Wdr47, Xpnpep3, Xrcc5, Zfp106, Zfp445, Zfp469, Zmpste24, Znfx1, Znhit1,
Zscan12

Gene set: MP_DECREASED_GRIP_STRENGTH
reduced ability to grasp and hold objects, often measured as time spent hanging from an object or wire
Exact source: MP:0010053
